poly(G) binding
Arabidopsis thaliana, Gene Ontology annotations

Binding to a sequence of guanine residues in an RNA molecule.

Identifier: GO:0034046
Synonyms: poly(G) binding, within an RNA molecule; poly(rG) binding
Parent terms: is a poly-purine tract binding
Aspect: molecular function
Evidence codes: IDA direct assay

Genes annotated directly (1):
- LOI1 (Pentatricopeptide repeat (PPR) superfamily protein): enables, IDA PMID:17213228
